Organism: Homo sapiens
Source: DSigDB
Evidence: ChEMBL activity

Targets (5):
- CYP1A2 (cytochrome P450 family 1 subfamily A member 2)
- CYP2C19 (cytochrome P450 family 2 subfamily C member 19)
- CYP2C9 (cytochrome P450 family 2 subfamily C member 9)
- CYP2D6 (cytochrome P450 family 2 subfamily D member 6 (gene/pseudogene)): AC50 794.33 nM; Potency 794.3 nM
- CYP3A4 (cytochrome P450 family 3 subfamily A member 4)

Compound: felbamate
